Organism: Homo sapiens
Source: DisGeNET, all sources
Class: Disease or Syndrome

Score below 0.1, mostly text-mined (12):
HGF, ADM, COL17A1, MTOR, LAD1, MET, VEGFA, VEGFC, CALCRL, RAMP1, GJC2, DCLK3

Disease: Chronic acquired lymphedema
UMLS: C0265191
